Organism: Homo sapiens
Source: miEAA, TAM Function precursor

microRNAs (9):
hsa-mir-128-2 hsa-mir-144 hsa-mir-185 hsa-mir-223 hsa-mir-30c-1 hsa-mir-30c-2 hsa-mir-33a hsa-mir-33b hsa-mir-758

microRNA set: Cholesterol Homeostasis
